Organism: Sus scrofa
Source: Gene Ontology annotations
Aspect: molecular function
Evidence codes: IBA biological aspect of ancestor; IEA electronic annotation

Genes annotated directly (1):
- PGS1 (phosphatidylglycerophosphate synthase 1): enables, IEA; IBA

GO term: CDP-diacylglycerol-glycerol-3-phosphate 3-phosphatidyltransferase activity
Catalysis of the reaction: sn-glycerol 3-phosphate + CDP-diacylglycerol = 3-(3-sn-phosphatidyl)-sn-glycerol 1-phosphate + CMP + H+.
Identifier: GO:0008444
Parent terms: is a CDP-alcohol phosphatidyltransferase activity
